# dehydrated hereditary stomatocytosis 2

Organism: Mus musculus
Source: Alliance of Genome Resources disease annotations
Evidence codes: IEA electronic annotation

A dehydrated hereditary stomatocytosis that has material basis in heterozygous mutation in the KCNN4 gene on chromosome 19q13.31.

Associated genes (1):
- Kcnn4 (potassium intermediate/small conductance calcium-activated channel, subfamily N, member 4): implicated via orthology, IEA based on KCNN4 (Hsa)

Identifier: DOID:0111577
Synonyms: DHS2; KCNN4-RELATED CONDITION
Parent terms: is a autosomal dominant disease; is a dehydrated hereditary stomatocytosis
